Organism: Homo sapiens
Source: Enrichr library Rummagene transcription factors
Set type: gene sets mined from supplementary tables of open-access papers
Resource: https://rummagene.com/

Genes (229):
BEND3, ESRRA, SENP3, BPTF, ZBTB35, CDC23, PDS5A, SUGP2, SYMPK, ADNP, IQGAP2, PDK3, PAXIP1, ANAPC1, POLR1A, DVL2, RING1, POLR2B, EIF3H, TUBGCP3, PELP1, TNPO1, CSNK2A3, TARBP1, YY1,
SRCAP, MTOR, IMPDH2, CHD9, TFCP2, MAPKAP1, POLR2A, ODF2, ZBTB33, RBFOX2, LGALS3BP, NIPBL, RTCB, EXOC8, POGZ, HCFC1, PMPCB, CSNK2A1, ZC3H18, LAS1L, AKAP13, RFX1, USF2, MSH2, HNRNPUL2,
EP400, AKAP8, ILK, EIF3D, FUBP3, CPSF1, CUL3, ZFHX4, KIF20A, TP73, PRPF40A, CDC27, PPP1R9B, COMMD3-BMI1, RBPJ, ZBTB25, INTS13, ZNF639, CSTF3, COLGALT1, PNO1, ANKRD28, GTF3C5, NCBP1, CYFIP2,
ZNF324, ZBTB2, ANAPC2, GTF3C2, TTC19, GTF3C1, NUP205, CTNND1, PTPN13, NUP133, CBFB, CIZ1, TRRAP, ZNF638, CPVL, CPSF2, KDM1A, AURKB, TASOR2, PI4KA, CDKN2AIP, SLFN13, KIF20B, RALY, WRNIP1,
RFC5, PMPCA, EMSY, MEN1, SNRPA, AKAP8L, NUP160, LONP1, CNOT1, DAP3, SMARCA2, THOC2, MDC1, MYCBP2, KPNA1, ARID1A, HADHB, NR2F2, NUP98, FASTKD1, WDR18, PUM1, RBM25, TUBGCP2, SUPT6H,
MTA2, ZNF592, CASK, UBQLN4, SNTB2, PPP2R1A, ZMYM3, ANAPC4, NUP43, MCM3AP, NT5DC2, MED12, PITRM1, FZR1, MKI67, NBN, BAG5, CUL7, INTS1, MSH6, DDX19A, YTHDC2, IQGAP1, UBQLN1, PKP3,
INTS3, CDC16, HSPBP1, DNAJB1, HIC2, CHD7, ZMYND8, ANAPC5, ZNF24, SCAF8, PUM2, INTS10, TASOR, NUP107, XRN2, PCID2, NCKAP1, RFC1, LUC7L2, POLR1C, DCAF7, UTRN, RB1, CTBP1, U2AF1,
PKP2, USP9X, SMARCA1, MORF4L1, PLOD1, CUX1, SCRIB, UBQLN2, RPRD2, SPEN, COQ8A, MED23, ZMYM2, HELZ, ESRP2, ZMYM4, RFC3, ZNF324B, HEATR1, AHCTF1, ZCCHC8, DVL3, NOP58, YWHAH, SLFN11,
ANAPC7, POLRMT, CAD, TBL1XR1, PIK3C2A, ORC3, TCERG1, NAT10, MTREX, GTF3C4, RCOR2, BMI1, SCAF4, TIAL1, GATAD2B, ANK2, BAIAP2L1, EWSR1, DYNC1LI1, YEATS4, DMAP1, ASCC3, STUB1, BCOR, TNPO2,
RFC2, GTF3C3, ZNF687, DOCK7

Set: PMC10117376-hmg-2022-ce-00467 R1-Sollis-Supptables ddac311.xlsx-TS1 AP-MS results-Table S1 TBR1-interaction Candidates Identified In Two AP-MS Experiments TBR1
Study: PMC10117376
